Organism: Mus musculus
Source: miEAA, GO Annotations indirect mature

microRNAs (28):
mmu-miR-338-5p, mmu-miR-466i-3p, mmu-miR-871-5p, mmu-miR-1946b, mmu-miR-466h-3p, mmu-miR-466i-5p, mmu-miR-5113, mmu-miR-669f-3p, mmu-miR-362-3p, mmu-miR-466d-5p, mmu-miR-329-3p, mmu-miR-466k, mmu-miR-466j, mmu-miR-23a-3p, mmu-miR-30a-5p, mmu-miR-23b-3p, mmu-miR-466m-5p, mmu-miR-466f-3p, mmu-miR-377-3p, mmu-miR-30c-5p, mmu-miR-3082-5p, mmu-miR-466l-5p, mmu-miR-1942, mmu-miR-1946a, mmu-miR-181b-5p,
mmu-miR-466n-5p, mmu-miR-669m-5p, mmu-miR-466h-5p

microRNA set: fibroblast activation (GO:0072537)
